Organism: Drosophila melanogaster
Source: singleCellBase
Tissue: Brain

Markers, PMID 32238425 (1):
- robo3 (roundabout 3)

Cell type: T4_t5c, d, Brain
Papers: A combinatorial code of transcription factors specifies subtypes of visual motion-sensing neurons in Drosophila
